microRNA set: CREB3L2
Species: Homo sapiens
Database: miEAA, miRTarBase mature

microRNAs (68):
- hsa-miR-4644
- hsa-miR-450b-5p
- hsa-miR-4510
- hsa-miR-4723-5p
- hsa-miR-541-3p
- hsa-miR-6127
- hsa-miR-6769b-5p
- hsa-miR-19a-3p
- hsa-miR-6856-5p
- hsa-miR-19b-3p
- hsa-miR-7109-5p
- hsa-miR-767-3p
- hsa-miR-6731-5p
- hsa-miR-4310
- hsa-miR-4428
- hsa-miR-3919
- hsa-miR-92a-3p
- hsa-miR-3175
- hsa-miR-6133
- hsa-miR-6867-5p
- hsa-miR-6854-5p
- hsa-miR-6770-5p
- hsa-miR-124-3p
- hsa-miR-592
- hsa-miR-155-5p
- hsa-miR-6129
- hsa-miR-4447
- hsa-miR-3918
- hsa-miR-7157-5p
- hsa-miR-4306
- hsa-miR-6870-5p
- hsa-miR-6760-5p
- hsa-miR-8085
- hsa-miR-5698
- hsa-miR-7111-5p
- hsa-miR-4756-3p
- hsa-miR-613
- hsa-miR-597-5p
- hsa-miR-185-5p
- hsa-miR-3658
- hsa-miR-2861
- hsa-miR-6758-5p
- hsa-miR-6130
- hsa-miR-92b-3p
- hsa-miR-4696
- hsa-miR-654-5p
- hsa-miR-4518
- hsa-miR-206
- hsa-miR-7705
- hsa-miR-32-5p
- hsa-miR-6887-5p
- hsa-miR-328-5p
- hsa-miR-1266-5p
- hsa-miR-6769a-5p
- hsa-miR-6873-5p
- hsa-miR-92a-2-5p
- hsa-miR-3934-3p
- hsa-miR-16-5p
- hsa-miR-3127-5p
- hsa-miR-6795-5p
- hsa-miR-574-5p
- hsa-miR-4524a-3p
- hsa-miR-374a-5p
- hsa-miR-6885-5p
- hsa-miR-4472
- hsa-miR-1-3p
- hsa-miR-4512
- hsa-miR-142-3p
